Organism: Homo sapiens
Source: Enrichr library Rummagene signatures
Set type: gene sets mined from supplementary tables of open-access papers
Resource: https://rummagene.com/

Labelled down (166):
FCRL2, UBE2L6, CCL3L3, ITSN1, FRMD4B, ANKRD6, PRKCE, PIK3AP1, GFRA1, PVR, IFIT1, EBI3, SAMHD1, IFI44, TREM1, SLCO3A1, SMAD7, NFKBIZ, IFITM2, IFNGR2, TSPAN32, GRAMD1A, GPR132, SULF2, IL17RE,
ARID5B, CCL4, CXCL1, MPO, DUSP2, GRAMD2B, SIGLEC6, PLD4, CREM, CXCL2, BIRC3, IL6ST, CCND1, S100A6, NFKBIA, ACVR2A, CD52, NR4A3, IL1R2, RHOB, LDLRAP1, CD74, GSTM1, IL2RB, GADD45B,
RRAD, SKIL, PLEK, CCL4L2, CSF1R, HOXA9, CCRL2, IL18R1, ITGA9, FCRL1, IFIT1B, OAS2, HAVCR2, MYCT1, PLK2, CD82, EGR1, LMO2, ABCA1, FOSL2, NR4A1, REL, TNFSF8, GCNT2, VPS37B,
FGD4, IL10, ROBO4, GEM, EGFL7, MAP3K8, FOS, ENTPD1, BCL6, IL18RAP, IFITM3, KCTD12, PRTN3, SPRY2, CD86, S100A4, LBP, CD81, MYADM, MAP4K5, PLAUR, PTGER3, KLRD1, CCR9, CTSG,
IL12A, ANXA1, RGS2, GIMAP6, MEF2C, DUSP6, CCL18, ZFP36, SGPL1, CABLES1, CCL4L1, PLXNC1, TNF, IER2, KLF6, ATF3, IER3, CD44, FOSB, GIMAP4, CXCL3, EYA1, TSC22D1, RGL1, SLC2A3,
SIRPA, CD28, MAFF, PYGM, ADGRL4, CCL3, RGS1, PDE4B, DOCK1, TLR7, SLC18A1, NR4A2, CD33, HGF, LAG3, MEIS1, NR1D2, BCL11A, FADS3, CCL3L1, MEF2A, PPP3CA, TNFSF11, ARRB1, GSTM5,
IL1R1, CTSS, LGMN, EVL, IER5, FLT3, BTG2, WDFY2, UBL3, BMPR2, SLC2A14, CD7, EMP1, RHOQ, ARHGEF3, CD34

Set: PMC8987207-DataSheet 1.xls-Immgen Fig 1F-ETP DN2 DOWN
Study: PMC8987207
